HDLBP
Homo sapiens, Enrichr library BioPlex 2017

Set type: proteins that physically interact with the named protein or belong to its complex
Resource: http://bioplex.hms.harvard.edu/

Genes (14):
CCDC102B, FGB, GTF2E2, CYP1A1, SNRNP27, WDR59, USP47, TENT5A, IL20RA, HDHD2, TMEM171, SYNCRIP, HSPA8, SERPINB2
